microRNA set: cytoplasm (GO:0005737)
Species: Sus scrofa
Database: miEAA, GO Annotations indirect mature

microRNAs (1):
ssc-miR-143-3p
